Organism: Rattus norvegicus
Source: Gene Ontology annotations
Aspect: biological process
Evidence codes: IEA electronic annotation; ISO sequence orthology; ISS sequence or structural similarity

Genes annotated directly (5):
- Efnb2 (ephrin B2): acts upstream of or within, ISO
- Epha4 (Eph receptor A4): acts upstream of or within, ISO
- Epha7 (Eph receptor A7): acts upstream of or within, ISO
- Gata3 (GATA binding protein 3): involved in, ISO
- Lhx1 (LIM homeobox 1): involved in, ISS; IEA; ISO

Further genes annotated to more specific terms (9):
- Gpc3 (glypican 3)
- Mir216b (microRNA 216b)
- Osr1 (odd-skipped related transcription factor 1)
- Hnf1b (HNF1 homeobox B)
- Wnt9b (Wnt family member 9B)
- Bmp4 (bone morphogenetic protein 4)
- Mir217 (microRNA 217)
- Mir216a (microRNA 216a)
- Pax2 (paired box 2)

GO term: nephric duct morphogenesis
The process in which the anatomical structures of the nephric duct are generated and organized. A nephric duct is a tube that drains a primitive kidney.
Identifier: GO:0072178
Parent terms: is a epithelial tube morphogenesis; part of nephric duct development
Child terms with annotated genes: nephric duct elongation (1); nephric duct formation (8); mesonephric duct morphogenesis (7)
